ERP27 (Homo sapiens): relations recorded in MSigDB transcription factor motif sets

ERP27 has its expression controlled by LEF1; MYOD1; REPIN1; UBP1.